# ATP4A

Organism: Homo sapiens
Source: Harmonizome dataset Pathway Commons Protein-Protein Interactions
Set type: interacting protein
Association: protein-protein associations from low-throughput or high-throughput protein-protein interaction data
Measurement: association by data aggregation

ATPase, H+/K+ exchanging, alpha polypeptide. The protein encoded by this gene belongs to a family of P-type cation-transporting ATPases. The gastric H+, K+-ATPase is a heterodimer consisting of a high molecular weight catalytic alpha subunit and a smaller but heavily glycosylated beta subunit. This enzyme is a proton pump that catalyzes the hydrolysis of ATP coupled with the exchange of H(+) and K(+) ions across the plasma membrane. It is also responsible for gastric acid secretion. This gene encodes a catalytic alpha subunit of the gastric H+, K+-ATPase. [provided by RefSeq, Jul 2008] (NCBI Entrez Gene Database, 495)

Genes (421):
XPO1, CAMK2D, PHGDH, GNG2, CPSF6, VAMP8, EEF1G, HADHB, SLC25A12, SEC63, PABPC4, IDH1, CUL4B, LPCAT1, ACTG2, SCFD2, GARS1, GART, CANX, CCT5, SLC1A5, AARS1, OTULINL, SERPINH1, ATAD3C,
AIRE, DNM3, SCARB2, RARS1, NSF, HNRNPH1, COPB2, ATP2B1, AHNAK, UBA7, PRMT1, RAB11B, IPO8, ACTG1, CSE1L, DLST, CDC37, APOH, SCCPDH, PFKL, STX3, HEATR3, ANXA2, EIF3H, PSMC4,
EEF1D, CCT3, VAT1, ATP1A4, IMPDH2, HSP90AB1, SYNCRIP, MOGS, XPOT, SMARCB1, KARS1, PAICS, NCKAP1L, CCT2, DPYSL2, PPT1, EFTUD2, SCAMP2, ERLIN2, WDR77, VAMP5, DNAJA2, PSMC6, ACTN3, FAR1,
PSMC5, SCYL1, NAPA, SQOR, TRAP1, ACLY, GNAI2, MAPK1, GNA13, SLC25A13, EIF3D, PRKCD, GANAB, HNRNPR, GALK1, AIMP1, PSMD2, CTPS2, PDCD6IP, RBBP4, ACTN4, GNAO1, PPP1CB, DDB1, TPP1,
PCBP1, EIF3F, ATL3, DNM1L, ATP1A2, TPRA1, PRMT5, HSPD1, SLC3A2, SART3, ATP2A3, GNAI1, HNRNPM, NUCLEOLIN, CTNND1, PLS1, BUB3, IPO5, HSPA9, GFPT1, GNAS, BSG, PTPN1, SERPINB8, CUL4A,
IPO9, ATP6V1H, CCT7, KCNQ1, COPA, POLD1, ERGIC3, IDH2, HSP90AA1, PRKAG1, CARS1, ELMO2, ANXA6, XPO4, AP2B1, XPO7, DYNC1I2, PRKDC, APOA1, TUBB8, RAB1A, PSMD11, FKBP8, VARS1, RPLP0,
AHCY, ATAD3A, KPNB1, PLOD1, PPP1CA, ALDH1L2, OGDHL, BCAP31, PABPC3, CYRIA, CNOT10, GMPS, SYNGR2, IMMT, XRCC4, FDFT1, TUBB4A, MARS1, LCP1, MRC1, SEC23B, AP3B1, KCNE2, STX7, NEK9,
ANXA11, RPS6KA2, MCM6, DHCR24, WASHC5, EIF4A1, ILKAP, SDHA, MAL2, VAMP2, DNM1, BAG6, ATP2A1, DNM2, NOMO1, KIF5A, IARS1, CSDE1, SFXN3, PSMD12, BABAM2, LRPPRC, LANCL1, NDUFS1, EIF4G3,
GNAL, RAB25, ESYT2, ATP2B2, RAB5C, PSMD3, TUBAL3, GNA12, COLGALT1, PPP2CB, PPA2, PDIA6, GFPT2, KHSRP, CAV1, RNH1, MYH9, CNOT3, EEF2, DHX9, KLC1, RAB11A, CYFIP2, PLIN3, TRIM28,
VAMP1, XRCC6, TFR2, PTK2B, PSMC3, UBC, RPS6KA1, SLC12A2, TUFM, CAPN2, STAT3, ESYT1, CPD, ARHGAP4, ATP5F1B, SLC25A24, ERLIN1, SH3BP1, CAT, ATP2A2, EXOC5, GRK2, PDHA1, PCBP2, LIPF,
STX12, PRKACB, SEC22B, SYPL1, TUBB3, XRCC5, EIF3B, NRDC, EIF4G1, DYNC1LI2, DCTN2, RRM1, CYRIB, IPO7, HSP90AA2P, AOC3, CNOT11, COPG2, ITGB2, AGR2, CA9, EIF4A2, RPS6KA3, KIF5C, ATP6V1A,
IKBKB, PSMD1, CAND1, TUBB1, OPLAH, ACSL1, QARS, PSMD13, HSD3B2, ACTN1, PSMD6, PLS3, CHI3L1, ARHGEF7, CSTF3, OLA1, HAT1, PLAA, HSP90AB2P, LGR4, ATP1A3, TIMM50, MTA2, ANXA7, MCM2,
FAF2, LMAN2, VCP, NCSTN, PABPC1, GNAQ, USP15, COPG1, GNAI3, ATG7, UQCRC2, PPP2R2A, MCM4, PRKACA, SF3A1, CARD9, RAB10, FAM3C, TNPO2, ABCD1, APEH, PFKP, NCAPG, TECR, CLTC,
PDHB, LARS1, PRR4, ACTN2, COPE, RNPEP, DHCR7, AP1B1, PSMD7, KTN1, SLC26A9, PSCA, SLC7A5, ZMPSTE24, CTPS1, ATP1B1, ADK, PSMD14, ATXN10, CAPZA1, ZWILCH, ATP1A1, GNAT3, UBA1, EPHX1,
TMPO, UBE3C, ATP6V1B2, HSP90AB4P, HNRNPD, CLGN, ALDH2, PGC, TNPO1, HSP90B1, ATAD1, MYO1F, SCAMP3, TARS1, CCT6A, CAP1, TRIP13, AFG3L2, ATP2B3, DHX15, HADHA, STXBP2, VDAC2, AGPAT5, M6PR,
NIBAN1, VAMP3, LRRC8C, CORO7, FAM3B, SURF4, LGALS3BP, IKBIP, SRPRA, VPS35, MSH2, KCTD12, ARL6IP5, ATP2B4, BZW2, CBLIF, SUN2, MYO1E, PPP1CC, DDOST, CYFIP1, ACOT8, ARHGEF2, ALDH18A1, DNAJA1,
IKBKG, HSP90AA4P, ALAD, OGDH, CD163, KIF5B, LPCAT2, ANXA1, NONO, HARS1, COPB1, LSS, DARS1, GRK3, DOCK8, CCT8, DNAJC9, CKAP4, CPT1A, ATP4B, FASN

Link: http://www.ncbi.nlm.nih.gov/gene/495
